primary ciliary dyskinesia 45
Xenopus laevis, Alliance of Genome Resources disease annotations

A primary ciliary dyskinesia characterized by absence of inner dynein arms with some axonemal disorganization in airway epithelial cells, absence of both inner and outer dynein arms in sperm from infertile male patients, recurrent sinopulmonary infections, defective mucociliary clearance, and absence of laterality defects that has material basis in homozygous or compound heterozygous mutation in the TTC12 gene on chromosome 11q23.2.

Identifier: DOID:0111857
Synonyms: CILD45; primary ciliary dyskinesia 45 without situs inversus; TTC12-RELATED CONDITION
Parent terms: is a autosomal recessive disease; is a primary ciliary dyskinesia
Evidence codes: IEA electronic annotation

Associated genes (1):
- ttc12.L (tetratricopeptide repeat domain 12 L homeolog): implicated via orthology, IEA based on TTC12 (Hsa)
